# chromosome

Organism: Homo sapiens
Source: Harmonizome dataset GO Cellular Component Annotations 2015
Set type: cellular component

A structure composed of a very long molecule of DNA and associated proteins (e.g. histones) that carries hereditary information. (Gene Ontology, GO_0005694)

Genes (155):
ADD3 AKAP8 ASH1L ATR AURKC BANF1 BAZ1A BAZ1B BIRC2 BIRC5 BLM BRCA1 BRD4 CDCA2 CDCA5 CDK2 CDX2 CENPB CENPE CHAMP1 CHEK1 CHMP1A CLOCK CTCF DMC1
DMRTC2 DNMT3A DTL EHMT1 ESCO2 EXOSC9 FAAP20 FANCD2 FBXO11 FIGNL1 GTPBP10 H1-6 H2AX H2AZ1 HASPIN HDAC8 HMG20B HMGA2 HMGB1 HMGB2 HMGB3 HMGB4 HORMAD1 HORMAD2 HP1BP3
IL33 INTS7 IRAG2 JUN KIF4A KIFAP3 KMT5A L3MBTL1 LIG4 LOXL2 LRPPRC MACROH2A1 MACROH2A2 MAEL MDC1 MEIOB MKI67 MPHOSPH10 MSH2 MSH3 MSH6 NCAPD2 NCAPH2 NEIL1 NEK2
NIFK NOL6 NSD1 NSD2 NSD3 NSFL1C NUMA1 NUSAP1 P3H4 PBRM1 PBX4 PDS5A PDS5B PES1 PINX1 POLG2 POLR1G PPP1R7 PRDM7 PRDM9 PRP4K RAD1 RAD18 RAD21 RAD21L1
RAD51 RBBP6 RBM19 RCC1 RGS12 RHNO1 RRS1 SETD1A SETD1B SETD2 SETD7 SETDB2 SETMAR SETX SIN3B SIRT2 SMARCA5 SMARCB1 SMARCC1 SMARCE1 SMC1A SMC2 SMC3 SMCHD1 SPATA22
SPIDR SPRTN SSRP1 STAG1 STAG2 SUN2 SUPT16H SUV39H1 SYCE3 SYCP3 TADA2A TERF2IP THAP7 TOP1 TOP2A TOP3A TOP3B TOPBP1 TTN TUBG1 UBE2A UBE2B UVSSA WAPL XRCC4
ZBED1 ZBTB18 ZBTB32 ZFR ZMYND11

Link: http://amigo.geneontology.org/amigo/term/GO:0005694
